Organism: Homo sapiens
Source: Enrichr library Rummagene signatures
Set type: gene sets mined from supplementary tables of open-access papers
Resource: https://rummagene.com/

Labelled down (24):
CA2 CDT1 H4C1 H4C11 H4C12 H4C13 H4C14 H4C15 H4C16 H4C2 H4C3 H4C4 H4C5 H4C6 H4C8 H4C9 KNTC1 PCLAF PRIM1 RRM2 SLC35E3 SMARCA2 TACC1 TCF19

Gene list: PMC4637303-oncotarget-06-19528-s004.xlsx-g1s Down txt-S ogfod1KD Downregulated Genes
Study: PMC4637303
